Organism: Schizosaccharomyces pombe
Source: Gene Ontology annotations
Aspect: molecular function
Evidence codes: IBA biological aspect of ancestor; IEA electronic annotation; ISS sequence or structural similarity

Genes annotated directly (1):
- thg1: enables, IEA; ISS; IBA

GO term: tRNA guanylyltransferase activity
Catalysis of the posttranscriptional addition of a guanyl residue to the 5' end of a tRNA molecule; observed for His tRNAs.
Identifier: GO:0008193
Parent terms: is a RNA guanylyltransferase activity; is a catalytic activity, acting on a tRNA
